Gene group: NDFIP family (NDFIP)
Species: Homo sapiens
Database: HGNC gene groups
Description: NDFIP1 and NDFIP2 are homologous adaptors of NEDD4 family E3 ubiquitin ligases. NDFIPs contain three N-terminal PY motifs, three TM domains and a short C-terminal region. They localise to the Golgi, endosomes and MVBs. Both NDFIP1 and NDFIP2 interact with multiple members of the NEDD4 family E3s. NDFIPs have been shown to mediate autoubiquitination of E3s while simultaneously also relieving their autoinhibition by binding to WW domains resulting in enhanced catalytic activity. They use the PY motifs to interact with WW domains of HECT E3s to relieve their autoinhibition and this facilitates ubiquitination of substrates. References: PMID:33402750, PMID:19343052.
Identifier: HGNC group 3742

Members (2):
- NDFIP1 (Nedd4 family interacting protein 1)
- NDFIP2 (Nedd4 family interacting protein 2)
